Organism: Saccharomyces cerevisiae S288C
Source: Gene Ontology annotations
Aspect: biological process
Evidence codes: IDA direct assay; IMP mutant phenotype; IPI physical interaction

Genes annotated directly (6):
- BIM1 (microtubule-binding protein BIM1): involved in, IMP PMID:10352017
- KIP2 (Kip2p): acts upstream of or within, IMP PMID:37093124 | involved in, IDA PMID:26576948; IMP PMID:9693366
- MAD2 (spindle checkpoint protein MAD2): involved in, IPI with TYC1 (occurs in microtubule cytoskeleton) PMID:42353152
- MHP1 (Mhp1p): involved in, IMP PMID:9855114
- TMA19 (Tma19p): involved in, IMP PMID:16806052
- TYC1 (Tyc1p): involved in, IPI with MAD2 (occurs in microtubule cytoskeleton) PMID:42353152

GO term: negative regulation of microtubule depolymerization
Any process that stops, prevents, or reduces the frequency, rate or extent of microtubule depolymerization; prevention of depolymerization of a microtubule can result from binding by 'capping' at the plus end (e.g. by interaction with another cellular protein of structure) or by exposing microtubules to a stabilizing drug such as taxol.
Identifier: GO:0007026
Synonyms: down regulation of microtubule depolymerization; down-regulation of microtubule depolymerization; downregulation of microtubule depolymerization; microtubule stabilization; negative regulation of microtubule disassembly
Parent terms: is a negative regulation of microtubule polymerization or depolymerization; is a regulation of microtubule depolymerization; is a negative regulation of protein depolymerization; is a negative regulation of supramolecular fiber organization
Regulates: negatively regulates microtubule depolymerization
